# EVX2 (even-skipped homeobox 2)

Organism: Homo sapiens
Source: ChEA3 tissue library, heart
Content: genes co-expressed with the factor in samples of this tissue

Co-expressed genes (299):
MRAP2, TRIM9, Z83313.1, DRD1, BX842568.1, AC016708.2, MEIOSIN, IL1RAPL2, COX6A1P2, VDAC1P10, GRID1, RTL8B, HMGN2P6, RPL41P2, PWWP3B, RPL37P6, DCAF12L2, RP5-961K14.1, SLC28A3, ARHGAP42P2, RP11-692N5.2, TAS2R2, AD000091.3, SLCO6A1, SLC35D3,
MKRN4P, CTC-470C15.1, IFNL4, PCDHB10, HSPA9P1, PABIR2, CSPG5, ARHGAP42P3, RPL10P15, RGS21, RP11-350D17.3, CRYAA, C12orf56, CPNE5, RP11-159J3.1, TMPOP2, NOP56P1, CCKAR, AC208162.1, AC225828.1, AC254847.1, TM4SF5, GDF2, SNAP25, RNFT1P3,
RP11-815J4.7, RP5-1009N12.1, GS1-184P14.2, RPL5P12, AP000619.5, FGF16, HMGCLL1, CTD-2054N24.1, ICAM4, CTC-232H10.1, ARL9, PPIAP9, LL0XNC01-116E7.4, PPP6R2P1, DERL3, BPIFB2, SPOCK2, RP11-60C6.5, APOC2, CTD-2073O6.1, GGTLC3, MBL2, GC, CTD-2313D3.1, ZCCHC12,
SERPINA4, SERPINA11, SLITRK1, PPY, OR10J3, NPNT, BARX2, HMSD, TSPAN2, CH507-152C13.3, GPX7, TRH, TNMD, CCDC140, ALB, GYG1P3, MMP23A, GYG1P1, RHOQP3, CTD-2342I9.1, AQP10, CRYBA2, BEX4, RPE65, ACTC1,
RP5-994D16.12, RP11-96J15.1, LRRC37A13P, RPS24P8, OR2C1, SERPINA7, BCAM, EDA, PLAC1, RPS4X, OR7E161P, TMEM106C, MAGEA2, MORC1, OR4F7P, MAT1A, AC234582.2, GJB7, APOC4-APOC2, NAP1L3, CRYBB2, TNNI1, KRT19P1, RP11-889L3.4, MYL4,
INTS6L, MYL7, AQP6, BEX1, AC008132.14, GREP1, RP4-641G12.4, OR7E158P, MICOS10P3, YWHAZP6, HMGCS1, EEF1GP7, GCK, LRRC10, NREP, PAH, CFAP144, TCEAL8, HSPE1P3, CROCCP1, PSPHP1, SMARCA1, BCL9P1, NPY1R, KIAA0319,
RPL18AP16, AKR1B1, NECTIN1, CRYBA4, OR2AF1P, CRIP1, DENND10P1, LIM2, APCS, AC091654.7, H3-3A, GABRR1, FOXO6, CORO6, RPL23AP97, GPR37, CRYBA1, RP11-345J13.1, SORCS1, RPS9, ITIH1, LMO4, PCDHGB6, NKX3-2, RP11-125O5.2,
CYP2C8, PAGE2, AMBP, FZD8, FDX1P1, AMYP1, USH1C, RPL39P5, RPS4XP8, CTD-3074O7.11, APOA2, EIF3FP3, AC007919.18, TMEM163, CTD-3214H19.4, RP11-156P1.2, MMP23B, MMP15, ZSWIM5P3, GNAQP1, BORCS7-ASMT, RP11-349N19.2, AC005251.3, NPW, H1-0,
TWF1P1, CDC37P1, PCDHA12, KCNK9, MYO5BP1, CCDC60, PROC, FGF13, GAS2L1P2, AADACL4, CACNA1G, CLDN9, CARTPT, CTA-313A17.3, HMGB1P1, PSPC1P2, SPATA8, RP11-575C1.1, DAMA-236L13.20, RP11-83M16.4, SLC1A4, ITIH2, FOXE3, F9, PPIAL4C,
MRPL30P1, PPIAP3, URGCP-MRPS24, RAB6D, PCDHB2, RP11-438P9.1, PUDP, USP11, SLITRK2, ERBB2, RP11-344P13.3, UPK3BP1, BX255923.2, SLC22A17, ADGRB2, DMRTC1B, IRX4, LRRC55, FZD1, AC024592.12, ITIH3, EDN2, HMGN2P31, PAQR6, KLHL4,
CYP3A7, PRSS35, CCR6, PCDHA8, SLC2A2, AK4P3, MMP11, AC004556.1, COL4A5, F13B, IL24, SERPIND1, NACA3P, CCL15, HCRTR2, CYFIP2, SPANXN1, RP11-681N23.1, HOPX, RP11-82H13.2, AP000936.1, HMGB1P20, CNTN5, ARSH, SLC6A19,
BEX3, KRT32, C12orf75, PCDHA10, LCN1, KRT8P35, BMP5, TUSC3, FXYD6, RP3-347M6.1, C1orf105, IRX2-DT, CALY, BBOX1, AP000797.1, RP11-403B2.10, RP11-365F18.1, LINC01556, RP11-831H9.11, RP11-64K12.1, NAT8, SYT9, RP11-196I18.3, CBX1P4
